cobalamin metabolic process
Homo sapiens, miEAA, miRPathDB GO Biological process mature

microRNAs (1):
hsa-miR-125b-5p
